Organism: Caenorhabditis elegans
Source: Gene Ontology annotations
Aspect: molecular function
Evidence codes: IBA biological aspect of ancestor; IDA direct assay; IEA electronic annotation; ISS sequence or structural similarity

Genes annotated directly (2):
- mdh-2: enables, IDA PMID:34619358; IEA; IBA; ISS PMID:12875742
- mdh-1: enables, IDA PMID:34619358; IEA; IBA

GO term: L-malate dehydrogenase (NAD+) activity
Catalysis of the reaction: (S)-malate + NAD+ = oxaloacetate + NADH + H+.
Identifier: GO:0030060
Synonyms: NAD-L-malate dehydrogenase activity
Parent terms: is a malate dehydrogenase activity; is a oxidoreductase activity, acting on the CH-OH group of donors, NAD or NADP as acceptor
